PMC7293310-41467 2020 16179 MOESM8 ESM.xlsx-Table S9 GATA1 WT24h Vs SET24-Unnamed 9 GATA1
Homo sapiens, Enrichr library Rummagene transcription factors

Study: PMC7293310
Set type: gene sets mined from supplementary tables of open-access papers
Resource: https://rummagene.com/

Genes (1238):
ZDHHC20, ATMIN, NOTCH2, AGRP, HOOK3, FADS2, IP6K3, CLIC4, UTP23, AFF1, PRSS50, KANSL1, RUSF1, SEPTIN1, USP40, TESMIN, SHLD1, ABHD2, HSPA12B, CMC1, AP2A1, AMBRA1, NAV2, JARID2, LYL1,
CDKL1, PTPN2, VPS13B, ARID1B, EXOC7, PARP14, TBL1XR1, CCZ1, LRRC8C, AKAP8L, ANKRD27, PPP2R5A, UBP1, BCL2L11, CLDN10, TNK2, ACER2, SMPDL3B, RBL1, HPS4, AP2A2, ZNF48, DHRS11, CCDC93, SDCCAG8,
RNGTT, MMEL1, AMPD3, ZFTRAF1, ARHGEF40, REXO5, PPOX, GSG1L, PFKFB3, STEAP3, COP1, HSDL1, BOLA3, RALGAPA2, GALNT10, PRKCE, CDK6, PPFIA1, BANP, FKBP4, AHSA1, SYNGAP1, HTR2A, RPA1, FTO,
DAAM1, TBC1D2B, CCDC97, CLASRP, SHOC2, CCDC57, PTPRE, LPCAT1, PACS1, KCND1, ST6GALNAC3, SMIM1, APBB1IP, TMBIM1, SLC38A10, UBAP1, ERAL1, MED20, SEMA4B, UBE2L3, MRPL35, PARP11, SNX3, TMEM131L, NT5C2,
RANBP3, STAT2, PLA2G12A, SLC22A8, KIAA0232, HDAC11, MSI2, ATRN, CARNMT1, CRTC3, SP140L, METRNL, RAB6B, PSMD5, LFNG, IDE, ULK2, HPF1, CLTA, EML3, KLHL11, GNAT2, DSTYK, PFKM, CUX1,
TOM1L1, MBOAT2, LMNB2, NDEL1, KANK1, SUSD1, ALDH18A1, NARS2, APEH, THAP4, PANX1, NCLN, CACNA1A, DPY19L1, TTC13, UBE2L5, CDC42EP3, POT1, HECTD4, CABLES2, PPP1R9B, MICALL2, CISD1, TMEM278, CAPN2,
LIPE, TRPV2, C2CD3, PNKP, VMP1, ZBTB25, NSMCE1, CAPZB, ST3GAL4, ABHD16A, SEH1L, PGGT1B, DCAF7, ALAS2, SLC7A5, IFT57, IER5, CD47, ASB17, AS3MT, ARL3, RHOF, CFAP45, VASP, CCDC88C,
SYNE1, RMDN3, ZER1, SMAD3, APOLD1, AKIRIN1, CD80, CHCT1, UGT8, HARS1, ARID1A, HYAL3, NSD3, FBXO34, CLN8, ARMC1, UAP1L1, RPS6KC1, ACTN4, OSBPL11, RSPRY1, MTMR12, IPO11, PTTG1IP, TRIM14,
MGAT4B, KXD1, MAP7, CHURC1-FNTB, RBL2, PIGG, NCOA7, GNL2, MARCHF8, TNNT1, SMIM5, RALB, PRKAB1, CARM1, PIK3CD, USP39, SHMT2, DISC1, CACNG2, NTN4, SLC43A3, VCL, LCP1, BRPF3, ZDHHC16,
ERMP1, TTC7B, CABIN1, ARHGAP17, EXOC4, UBR3, SAMSN1, SLC7A7, LRPPRC, FBXW8, DCUN1D3, KCNK5, CELF4, FHDC1, CYTH3, ZFYVE27, DAAM2, CTAGE4, BLM, CPEB4, EIF5AL1, ADAT1, EXT1, PPP1R15A, PACS2,
NOL4L, DGKD, DCPS, WDR7, IGF1R, GYPC, METTL23, ARSG, CREBL2, SLC5A11, HEG1, ADIPOR1, ATG9A, NADK2, ARPC5L, WIPF1, PEAK1, ADCY9, CORO1C, ASIC4, DOCK5, KIAA0586, ADIPOR2, TREML4, RTBDN,
PGAP6, NSF, DROSHA, NPRL3, BABAM2, UBA7, ATF6, CYBRD1, CEP120, DMTN, NRF1, RAB5C, LLGL2, TMEM63C, COMMD9, TMEM245, NCOA2, MLKL, FBXO9, ATP8A1, KEL, GOLGB1, LEMD3, PLAGL2, SLC8A2,
CCDC25, AKT1, ZDHHC5, RAB43, METTL16, TDRD3, RNF216, AAK1, PAN3, BIRC2, TBR1, ZBTB21, PHF13, RALGAPA1, GNA12, SNAPIN, ST3GAL5, TFDP3, PKD2L2, AK7, KIT, AK8, SUGP2, RGS6, PKM,
CTSE, SYVN1, REC114, IMMP2L, FERMT3, GATC, STN1, FIG4, MICAL3, LMO4, KIDINS220, OBSCN, UBC, LRP6, POFUT1, CAPN1, PDZD7, CDC45, BLTP3B, PRIM2, CCZ1B, SOX6, CLCN2, GLRX5, CCDC62,
FOXO3, CENPV, TSPAN33, PLCB4, SLA2, EP400, TSC2, DCHS1, FAM78A, INPP4B, DCLRE1C, TRAF7, PNPLA6, CTSD, CD200R1, A3GALT2, SHQ1, TRIM26, GNAI2, MARCHF2, MED13L, CCM2, UBASH3B, RPRD1B, ACVRL1,
CREG1, ENDOD1, SLC41A3, ABI1, PAQR7, EPS8, PARP6, EIF2S3B, FRRS1, SLC46A3, TADA3, PPP2R5C, RBM6, PKD1, EIF4H, IL10RB, NHLRC2, REV1, CCND3, R3HDM1, NRIP1, BCL11A, FOXJ3, RBKS, UAP1,
CNTNAP1, MARCHF10, GADD45A, NCK1, SHKBP1, ATP6V0A1, DPP8, ATP6V1C1, UROS, MTSS1, ATG14, FKBP8, ST3GAL6, GDA, NISCH, ST3GAL1, SIPA1L3, TGFB1, SH3D19, CLEC16A, TXNDC11, MMS22L, RBM19, INPP5D, NFIA,
INTU, DOP1B, MKNK1, MIMS2, TSPAN32, DLST, DAPP1, TREX1, CCR9, RCAN3, PPIP5K2, BIN3, BARD1, RECQL5, ATXN7L1, PRKDC, BCL2, MBP, PDE6A, BCAS2, TMEM14C, SLMAP, PCDH12, DAZAP1, STOM,
CCDC12, USP15, SBNO2, DAXX, GLMP, EDRF1, SPTB, SEC23IP, RCN1, BMAL1, ATAT1, GFRA4, USP49, TP53RK, TXNL1, LRBA, FBXO10, TXNRD2, TMEM116, CDA, FAH, GP9, TRAPPC9, RHOG, TMEM101,
TAPT1, PITHD1, OTUB2, MINDY3, STK24, GYPA, TBXAS1, PNMA1, TNFRSF21, ART4, TOP3B, TMEM135, PREP, MRPL48, TRIM15, MESD, XPNPEP1, TPM1, GAREM1, NUP160, GNA14, CCDC47, DYM, ADGRA3, ATP5IF1,
EPHB1, PDIA2, AMDHD2, AP1B1, GLT8D2, HTT, AFF4, SLC40A1, ZDHHC19, VWA7, ST7, CTBP1, ARID2, MTA3, FUCA2, CLPTM1, STX7, RFTN1, LDLRAP1, NEDD4, TMEM208, TMEM14DP, POLR3H, ARMC9, EZH2,
FOXN2, TAB1, ELF1, ZNF878, ZFPM1, PPM1B, TYK2, TLE4, PLPBP, ORC2, ENG, AGBL5, SNX16, RCOR1, PCID2, TAF12, ZNRF2, MYO18A, ABCF2, TBC1D2, CLMN, PPAT, ARHGAP39, UBE2O, FRMD5,
INCENP, RAP1B, ATG10, ILF3, PPP1R10, LRRC20, GCC1, PARVB, MIDEAS, HAGH, NPLOC4, SCD, EIF2AK1, ZFP36L2, ADCY4, GP1BA, PACSIN2, ATOSB, TET1, TULP4, PPP1R12C, AIP, ACSL5, TACC1, RET,
DNAAF1, COX10, NHSL3, FXN, REXO1, ACMSD, TUT7, TMEM140, MAPRE2, VPS37B, ITSN1, AIG1, MOSMO, GDF3, PRKCA, TBCEL, PUM1, IL1B, TMEM258, CERS1, PCED1B, SMPD4, ASAP1, VWA5B2, YPEL1,
SASH3, GTF3C2, SORD, NCOR2, IFNGR2, VOPP1, XPR1, UBA2, ARRB1, SLC43A1, SHF, KCNN4, OSBPL1A, EIF3J, DYNC2I1, CDC6, IMPACT, SRXN1, RBM20, SAMD14, TMCC2, ASCC1, AFMID, TAF1C, NMNAT3,
COPS6, AGPAT4, MARK2, QRICH1, SSH2, KLF1, KLF5, MYO5B, LRP1, ICA1, SLC22A3, GLCCI1, WWP2, DDHD1, RICTOR, TARBP1, TFR2, CCDC32, CSF3R, CRYZL1, IFT80, SH3GLB1, CEPT1, C5AR2, PLEKHA4,
FGF2, IRAG1, AICDA, MTHFD2, HYCC1, GTF2A2, ABCF2-H2BK1, SFXN3, CFAP119, MGAT5, MTHFD1, JMJD6, TRIM56, SLC48A1, PLD3, LEPROT, PDZD2, ROGDI, PKIG, CDC42EP2, HECTD2, PTPRF, ABTB2, INPP5B, BLMH,
VPS36, MAPK8IP3, WNT3A, EVI5, GPHN, SS18L2, UXS1, DRG1, ESPNL, LY6G5C, GANAB, SPIRE1, TSPO2, STK11, MRPS28, SEPTIN8, ZDHHC6, LYRM9, ACHE, ERI3, FPGS, NIPA1, DFFA, VPS13C, FAM241A,
SIL1, RAB6A, CES2, BRI3BP, NRAP, PPP1R37, RABEPK, PBRM1, DCAF6, GATA1, IP6K2, CD59, KLF7, MAPRE1, TNFAIP2, KCTD14, OIP5, AQP9, BRMS1L, TMEM120B, HACD2, HIC2, SUFU, GOLPH3, ZDHHC14,
ZMIZ1, CEP70, GFAP, ZFYVE1, USP7, LGALS3BP, SLC11A2, CNNM2, RHCE, DAPK1, NEK8, IFRD2, FAM163A, MYO1D, NUSAP1, NUP98, PANK1, TPH1, TEX2, ZBTB37, ANKH, PNPO, MIEF1, KHDC4, MAN1A1,
TRMT10C, PMM1, NDUFS8, ZFR, TMOD3, ITGA4, SAMM50, TSLIG1, ZFP62, TRAF4, CTNNA1, CSGALNACT2, TMEM9, SLC12A4, IFTAP, PLEK, CREB1, ANAPC16, PTPN14, CCNG2, SCAI, PKHD1L1, DNTTIP1, SORBS1, CCDC186,
NRG3, XPO7, DMXL1, EED, MRPL11, HEMGN, ATAD5, DCUN1D1, FUBP3, SRP72, UBE2L6, NTN5, TFB1M, MYH9, HIPK2, MTCL2, SOAT2, RIPOR1, BTBD9, GPAM, UCHL3, VPS8, FBF1, VRK1, ARF5,
CDS2, PLCB2, PIEZO1, COL5A1, RANBP10, THRAP3, APEX2, PKLR, ZNF217, XPO5, TTC39A, CDH2, COQ7, PCNX3, P3H2, NFE2, MGST3, PRKCQ, RAC2, SMTNL1, SLC6A9, DENND2C, RNF44, RAB6C, EEF2K,
DUSP8, ANKRD12, TMEM131, LTBP2, IPPK, CLGN, SCUBE2, VPREB1, PTPRJ, RMC1, WNT5B, KMT2B, EMILIN2, THADA, S1PR4, DENND1A, HSCB, ZBTB46, VIPAS39, ITGA5, ZNF32, PIGL, SLC9A1, SIK3, MTA2,
TMC2, PITPNM1, CHMP5, KMT5A, RP9, PABPC4, TRAK2, ZSWIM7, BORCS5, HK1, ASNSD1, RIPPLY3, ISG15, CHRDL2, FAN1, ADAMTSL5, PLIN2, ZNF146, TSPO, SGMS1, TMEM168, KCTD10, CAPN15, ANKRD61, HERPUD1,
TNNC1, SGPL1, ANKRD44, SDK2, RGS12, PSD, S1PR1, MYLK3, QTRT2, TAB3, TFDP2, LDLRAD1, EIF5, BBS9, ALS2, TMEM184A, MAP2K5, RAG2, LGALS1, PDE4D, SIDT1, STK17B, TNS3, GCLC, HS6ST1,
MATCAP2, SUPT3H, ERP44, CTAGE1, DNAJC11, PPP6R2, RUFY3, GYPE, AQP8, BBX, PCYT1A, DENND2D, ABAT, UBAC1, B3GNT2, NFIX, GRAMD1C, TNRC18, CAPN5, NPTN, EIF4EBP1, FNTB, SPHK1, DGLUCY, ZFAND6,
CUL4A, NFKB1, VPS13D, CTAGE6, DIPK1A, SERTAD1, ABCG4, CTAGE15, NHEJ1, CSPP1, CARS1, MVB12B, AFG3L2, PLXNC1, TMEM59, ABCB10, NXF1, RAB3IL1, LZTFL1, HMBS, RAB26, TFDP1, MTMR3, PIGK, CEP83,
TRAPPC14, DHCR24, SERGEF, NPC1, CCDC6, KALRN, CACNA1C, ZNF608, IQSEC1, FBXO5, CTAGE9, APLF, PLEKHA6, PPARD, VAMP8, GPR161, TIAM1, WIF1, ZCCHC7, AHI1, CD200R1L, ARHGDIG, SREBF2, CPD, ART1,
MED12L, ARHGDIB, ZNF263, NXPE4, CTU1, EXOC6, ITSN2, LDB1, PPP4R3B, LYRM1, GLIPR2, GYPB, BNIP2, TTC23, KCTD11, USP33, CLASP1, PYROXD2, AGPAT5, KCTD21, TRIM25, TMEM231, SRPK1, STX3, SP140,
SEPTIN11, PRDX3, DPF2, DISP1, APOF, TMEM14EP, PPP4R3A, RAP1BL, NAB1, NCKIPSD, ACSL1, ZC3HAV1, SMARCA2, PRUNE2, NFYC, PDLIM1, HSPBP1, PLEKHO2, PPRC1, TNRC6B, CDK12, CRLF3, NONO, NUDT7, FEN1,
PNKD, LRWD1, DOHH, INTS6L, TP53, BAG2, EEFSEC, ERI2, CENPH, ZC3H18, SLC12A9, SETD7, BICRAL, PRDX2, RYR1, ESF1, COMT, KANTR, PRORP, SLC39A6, SPOPL, COA7, HMG20A, FUCA1, ZNFX1,
SPACA9, ACO2, CORO2A, SDSL, SIGLEC15, GRTP1, PIP5K1B, BRWD1, MAST4, LRRC39, TIMM13, CTSF, CITED4, PON2, DCTN6, HDAC1, STK25, PLEKHA2, TANGO2, GAS2L3, CBFA2T3, RAB27B, ALG9, ALKBH4, DGCR2,
N4BP2, ARV1, LIPC, AZIN1, ELL2, YPEL5, SLC16A10, ROM1, GPR146, HAUS2, KCNE3, USP24, TTLL1, IRGM, HERC4, DYNLL1, CALHM2, RNF220, UGGT1, VWCE, NECAP2, VPS50, TNK1, TP53BP1, RHD,
TRIM10, TRIO, MARF1, TBC1D14, LRP5, DEPDC5, SLFN14, ATP5MF, CREM, EIPR1, SSBP3, EHD1, CNR2, FLI1, ANK1, B9D2, IRAK3, KCMF1, PAN2, ACSM3, LY6G6D, TRIM59, SPECC1, SYNGR1, EXOSC1,
MGLL, BCL2L13, TUBB1, RAPGEF1, METTL18, COMMD1, FAM117A, BSN, RHBDD1, SIPA1, PTPRA, PPP6R1, MFN1, ACSL4, FNBP1, TMEM14B, BTRC, GNPTAB, ATP6V0D1, IL4R, ST3GAL2, ARVCF, BTAF1, STAG1, PSTPIP2,
SPTA1, BRD10, TBK1, CMIP, SELENBP1, FBXO40, MOB3A, MLLT3, ASNS, CALM2, KDELR2, NUDT21, ZNF609, ABCC4, CRACR2A, EIF2S3, ZBTB1, CDCP2, MPRIP, NCOA1, MIA2, SMARCC1, NEURL1B, CYP17A1, GCNT1,
RRAGA, WDFY3, RAB6D, CCNL2, DTD1, WIPI2, ABCA3, ANKRD33B, UBLCP1, SLC3A2, AGO2, RMP64, TTYH3, HACE1, RABGAP1L, COG4, BPGM, KPNA1, SERTAD2, GAPDHS, CHST11, EIF5A, BCL2L1, HERC1, CLDND1,
DEXI, EEF1D, STRADA, NSMAF, SLC25A45, ATP6V0C, DDHD2, PDP2, TKT, GPS2, RUNX1, MFSD2B, CCDC191, TBCK, COL23A1, FNIP2, PIK3CB, FBXL17, ACACA, KLHL25, RYBP, PIK3AP1, FRS2, SVIL, FHIT,
DAPK2, SYNJ1, NCKAP5L, PFDN5, AP5S1, BMP2K, TMEM95, ZEB1, CBR4, RNF40, CTAGE8, TMEM86B, B4GALT1
